# hemangioblastoma

Organism: Rattus norvegicus
Source: Rat Genome Database disease ontology annotations
Evidence codes: ISO sequence orthology

A benign tumor of the nervous system that may occur sporadically or in association with VON HIPPEL-LINDAU DISEASE. It accounts for approximately 2% of intracranial tumors, arising most frequently in the cerebellar hemispheres and vermis. Histologically, the tumors are composed of multiple capillary and sinusoidal channels lined with endothelial cells and clusters of lipid-laden pseudoxanthoma cells. Usually solitary, these tumors can be multiple and may also occur in the brain stem, spinal cord, retina, and supratentorial compartment. Cerebellar hemangioblastomas usually present in the third decade with INTRACRANIAL HYPERTENSION, and ataxia. (From DeVita et al., Cancer: Principles and Practice of Oncology, 5th ed, pp2071-2)

Genes annotated directly (8):
- Cxcr4 (C-X-C motif chemokine receptor 4): ISO PMID:27388534
- Dll4 (delta like canonical Notch ligand 4): ISO PMID:27388534
- Hey1 (hes-related family bHLH transcription factor with YRPW motif 1): ISO PMID:27388534
- Hif1a (hypoxia inducible factor 1 subunit alpha): ISO from CTD PMID:15341671
- Map3k3 (mitogen activated protein kinase kinase kinase 3): ISO from ClinVar PMID:25728774
- Ndrg1 (N-myc downstream regulated 1): ISO from CTD PMID:15341671
- Notch4 (notch receptor 4): ISO PMID:27388534
- Vhl (von Hippel-Lindau tumor suppressor): ISO from ClinVar PMID:12405390

Further genes annotated to more specific terms (8):
Kmt5a, Slc18a1, Cftr, Epas1, Ccnd1, Mmp3, Brd4, Braf

Identifier: DOID:5241
Synonyms: capillary hemangioblastoma; hemangioblastomas; Multiple Hemangioblastoma; multiple hemangioblastomas
Parent terms: is a hemangioma; is a capillary hemangioma
Child terms with annotated genes: von Hippel-Lindau disease (7); retinal hemangioblastoma (2); cerebellar angioblastoma (1)
